# histone deacetylase complex

Organism: Danio rerio
Source: Gene Ontology annotations
Aspect: cellular component
Evidence codes: IBA biological aspect of ancestor; IDA direct assay; IEA electronic annotation; ISS sequence or structural similarity

A protein complex that possesses histone deacetylase activity.

Genes annotated directly (3):
- kdm3b (lysine demethylase 3B): part of, IEA
- sap30l (sap30-like): part of, ISS; IBA
- znf703 (zinc finger protein 703): part of, IDA PMID:14709556

Genes annotated directly: part of, IBA (14):
- mideasb (mitotic deacetylase associated SANT domain protein b)
- tbl1xr1b (TBL1X/Y related 1b)
- phf21aa (PHD finger protein 21Aa)
- rcor2 (REST corepressor 2)
- mbd1b (methyl-CpG binding domain protein 1b)
- hdac11 (histone deacetylase 11)
- mideasa (mitotic deacetylase associated SANT domain protein a)
- hdac5 (histone deacetylase 5)
- tbl1xr1a (TBL1X/Y related 1a)
- hdac4 (histone deacetylase 4)
- hdac3 (histone deacetylase 3)
- hdac7b (histone deacetylase 7b)
- hdac8 (histone deacetylase 8)
- rcor3 (REST corepressor 3)

Further genes annotated to more specific terms (26):
anp32e brms1la brms1lb cfdp1 chd3 chd4a chd4b ep400 gatad2ab gatad2b hdac1 kmt2e mbd1a mta1 mta2 phf12b rbbp4 rbbp7 ruvbl1 ruvbl2 sap130a sap130b setd5 srcap vps72a
vps72b

Identifier: GO:0000118
Synonyms: HDAC complex
Parent terms: is a nuclear protein-containing complex; is a catalytic complex; part of nucleoplasm
Child terms with annotated genes: Swr1 complex (8); NuRD complex (11); Set3 complex (2); Rpd3L-Expanded complex (2); Sin3-type complex (5)
